Transcription factor: PIN1 (peptidylprolyl cis/trans isomerase, NIMA-interacting 1)
Species: Homo sapiens
Database: ChEA3 tissue library, skin
Content: genes co-expressed with the factor in samples of this tissue

Co-expressed genes (300):
MZT2B, NUBP2, URM1, MZT2A, BAX, BAD, PRELID1, NICOL1, SCAND1, LSM7, RPS19BP1, MRPL41, ADISSP, MRPL12, NDUFAF8, FASTK, COPE, DDT, YDJC, GPX1, SELENOH, ARL6IP4, ISOC2, SSNA1, MPDU1,
TMUB1, TSSC4, TUSC2, POMGNT1, MRPS34, CCNQ, AP2S1, CHLSN, PPP1R14B, EIF3G, MLST8, RPS28P7, PRR7, DGCR6L, METTL26, SLC25A39, METRN, ATP5F1D, STK16, PEX10, TSPAN17, POLE4, COX8A, GFER, DNPH1,
BABAM1, DCXR, FAM174C, STX10, B4GALT2, PUSL1, FBXW5, SDHAF1, EMC6, CCDC124, JTB, PTGES2, MCRIP2, DOHH, TMEM141, EGLN2, C19orf25, ZNF205, TRIR, GUK1, MRPL11, TSR3, RABAC1, C1orf122, DEF8,
TBCB, SIVA1, DDA1, OAZ1, SSBP4, TAF10, LSM4, MVB12A, FAU, ECSIT, ZNF511, INO80E, ZNHIT1, DYNC2I2, CLPP, SUMO3, GTPBP6, SLC2A4RG, TIMM13, STUB1, HRAS, E2F1, TMEM160, SDF2L1, ZNF787,
ZNHIT2, MANBAL, MTFP1, NDUFA11, NDUFS8, UBE2M, FDX2, SRM, NSMF, APRT, POLR2E, RPS21, MBD3, RNF126, DDX49, KCTD17, RELL2, MIF, NDUFB7, BRMS1, UBE2S, NLE1, COPRS, CPA2, RUVBL2,
MCRIP1, TRMT61A, MRPL38, CTU2, LRWD1, RPS6KB2, GPR137, MRPL23, RPUSD1, PTPA, NHP2, ATP5MF, DUS3L, MAF1, ATAD3A, NUDT16L1, ERI3, AC016700.6, FDXR, BBLN, RAB5IF, ABCB8, SNX17, SLC25A1, LAGE3,
UCK1, ABHD16B, SNRNP25, REX1BD, RPL27A, HOXD3, RPL29, MRPL37, MPG, UBTD1, TSPO, ADRM1, MRPL4, RBM42, PHF5A, LMAN2, NPM3, C19orf33, ZDHHC12, SLC39A3, JOSD2, ZNF428, RRP7A, AC004556.1, POLD2,
NENF, ATP5ME, MAZ, NRL, PYCR3, RPLP0, HOMER3, ATG4D, PLEKHJ1, RALY, TRIP6, SGTA, SELENOW, EMD, NT5C, NT5C3B, TSEN54, AKT1, SHARPIN, MRPL52, SLX9, JMJD8, METTL27, YIF1A, RPS2P5,
AC012314.1, AC012314.2, AC012314.3, AC012314.4, AC012314.5, AC012314.6, CENPB, TNFRSF6B, MRPS26, TMEM129, THOP1, BCL7C, CARD19, RP11-408P14.1, TOMM6, CHCHD2, GET3, MYL6B, NDUFB10, RP11-573D15.1, PCBP4, GPS1, MRPS12, SPNS1, TXNL4A,
POP7, GPAA1, TCEA2, SENP3, H2AX, FAAP20, ARMC6, SLC25A6, HSPBP1, NME2, FKBP8, DDN, ZDHHC16, WDR18, MYDGF, HAGHL, AURKAIP1, PRADC1, ELOF1, EEF1D, AC004967.7, ZNF358, UBA52, RABL6, UQCR11,
NDUFA13, MADCAM1, AUP1, CAVIN3, RPS6KA4, NOC4L, SYCE1L, RPS15, POLR2L, NABP2, MRGBP, TEDC2, PGLS, ADAT3, ALKBH7, RNASEH2C, ZNRD2, CHMP1A, TSEN34, PPDPF, DGKZ, PPP1R35, ALYREF, AC007325.4, SLC33A2,
STRA13, PSKH1, TMEM191A, NUDT22, SPATA20, C11orf68, PPP1R16A, ELK1, RPS5, EPN1, STK11, GPSM3, EDF1, POLR2J, C19orf47, FNDC4, ARFIP2, CSNK1G2, DDRGK1, ARHGDIA, PSMD8, RHBDD3, B4GALT7, CD2BP2, RPS12
